GO term: positive regulation of muscle cell differentiation
Species: Homo sapiens
Database: Gene Ontology annotations
Description: Any process that activates or increases the frequency, rate or extent of muscle cell differentiation.
Identifier: GO:0051149
Synonyms: up regulation of muscle cell differentiation; up-regulation of muscle cell differentiation; upregulation of muscle cell differentiation
Parent terms: is a positive regulation of cell differentiation; is a regulation of muscle cell differentiation
Regulates: positively regulates muscle cell differentiation
Child terms with annotated genes: positive regulation of smooth muscle cell differentiation (24); positive regulation of striated muscle cell differentiation (44)
Aspect: biological process
Evidence codes: IDA direct assay; IEA electronic annotation; IMP mutant phenotype; NAS non-traceable author statement; TAS traceable author statement

Genes annotated directly (14):
- CAMK1 (calcium/calmodulin dependent protein kinase I): involved in, IMP PMID:11081517
- LAMA1 (laminin subunit alpha 1): involved in, NAS PMID:26555376
- LAMA2 (laminin subunit alpha 2): involved in, NAS PMID:26555376
- LAMB1 (laminin subunit beta 1): involved in, NAS PMID:26555376
- LAMB2 (laminin subunit beta 2): involved in, NAS PMID:26555376
- LAMC1 (laminin subunit gamma 1): involved in, NAS PMID:26555376
- MAML1 (mastermind like transcriptional coactivator 1): involved in, IEA
- MAPK11 (mitogen-activated protein kinase 11): involved in, TAS; IEA
- MAPK12 (mitogen-activated protein kinase 12): involved in, TAS
- MAPK14 (mitogen-activated protein kinase 14): involved in, TAS; IEA
- MDM2 (MDM2 proto-oncogene): involved in, IEA
- MYOD1 (myogenic differentiation 1): involved in, IDA PMID:10672515; IEA
- NID1 (nidogen 1): involved in, NAS PMID:26555376
- RBM4 (RNA binding motif protein 4): involved in, IDA PMID:21518792

Complexes and other annotated entities (3):
- Laminin211-nidogen complex: involved in, NAS PMID:26555376
- Laminin111-nidogen complex: involved in, NAS PMID:26555376
- Laminin221-nidogen complex: involved in, NAS PMID:26555376

Further genes annotated to more specific terms (63):
- MIR208A (microRNA 208a)
- NOTCH2 (notch receptor 2)
- MIR145 (microRNA 145)
- ENG (endoglin)
- TBX1 (T-box transcription factor 1)
- PIEZO1 (piezo type mechanosensitive ion channel component 1 (Er blood group))
- MIR19B1 (microRNA 19b-1)
- MIR22 (microRNA 22)
- SMARCD3 (SWI/SNF related BAF chromatin remodeling complex subunit D3)
- PRKD1 (protein kinase D1)
- SHH (sonic hedgehog signaling molecule)
- MIR133B (microRNA 133b)
- MIR199A1 (microRNA 199a-1)
- IGF1 (insulin like growth factor 1)
- ATP11A (ATPase phospholipid transporting 11A)
- PIAS1 (protein inhibitor of activated STAT 1)
- CTH (cystathionine gamma-lyase)
- NOTCH4 (notch receptor 4)
- RBM24 (RNA binding motif protein 24)
- MIR499A (microRNA 499a)
- CYP26B1 (cytochrome P450 family 26 subfamily B member 1)
- SMYD1 (SET and MYND domain containing 1)
- MIR1-1 (microRNA 1-1)
- MIR133A1 (microRNA 133a-1)
- MIR125B1 (microRNA 125b-1)
- MYLK3 (myosin light chain kinase 3)
- NOTCH1 (notch receptor 1)
- ACTN3 (actinin alpha 3)
- BMP4 (bone morphogenetic protein 4)
- MIR206 (microRNA 206)
- MIR424 (microRNA 424)
- MIR19A (microRNA 19a)
- MESP1 (mesoderm posterior bHLH transcription factor 1)
- LMOD3 (leiomodin 3)
- KAT2A (lysine acetyltransferase 2A)
- EFEMP2 (EGF-like fibulin extracellular matrix protein 2)
- MYOG (myogenin)
- MYF6 (myogenic factor 6)
- MIR34A (microRNA 34a)
- EFNB2 (ephrin B2)
- GSK3B (glycogen synthase kinase 3 beta)
- OLFM2 (olfactomedin 2)
- GPER1 (G protein-coupled estrogen receptor 1)
- NRG1 (neuregulin 1)
- MYF5 (myogenic factor 5)
- SHOX2 (SHOX homeobox 2)
- KIT (KIT proto-oncogene, receptor tyrosine kinase)
- MIR18A (microRNA 18a)
- SOD2 (superoxide dismutase 2)
- MEF2C (myocyte enhancer factor 2C)
- PROX1 (prospero homeobox 1)
- MIR204 (microRNA 204)
- WNT3A (Wnt family member 3A)
- MYOCD (myocardin)
- MIR21 (microRNA 21)
- EDN1 (endothelin 1)
- MIR140 (microRNA 140)
- BMP10 (bone morphogenetic protein 10)
- ARRB2 (arrestin beta 2)
- AKAP6 (A-kinase anchoring protein 6)
- TGFB1 (transforming growth factor beta 1)
- SIRT1 (sirtuin 1)
- MMP14 (matrix metallopeptidase 14)
